GAD Gene-Disease Associations
Organism: Homo sapiens
Source: Harmonizome
Gene-disease associations curated from genetic association studies

IL1A, IL1B, IL1RN, TNF (pneumoconiosis; silicosis; disease cluster belonging to disease group unknown (Genetic Association Database))
ITPA (anemia; hepatitis c; disease cluster belonging to disease group unknown (Genetic Association Database))
ABCB1, ABCC2, ABCC4, SLC22A11, SLC22A6 (hiv infections; kidney failure; disease cluster belonging to disease group infection (Genetic Association Database))
ACVRL1, ENG (telangiectasia, hereditary hemorrhagic)
TP53 (alpha-particle carcinogenesis; disease cluster belonging to disease group cancer (Genetic Association Database))
ATXN8OS (schizophrenia; ataxia; disease cluster belonging to disease group psych (Genetic Association Database))
MTHFR (retinal vein thrombosis; disease cluster belonging to disease group vision (Genetic Association Database))
EBAG9 (early-stage breast cancers; disease cluster belonging to disease group cancer (Genetic Association Database))
KISS1, KISS1R (puberty, precocious)
CCL5 (helicobacter infections; intestinal diseases; metaplasia; disease cluster belonging to disease group infection (Genetic Association Database))
HFE, TFRC (iron overload; myeloproliferative disorders; disease cluster belonging to disease group metabolic (Genetic Association Database))
HLA-DQA1, HLA-DRB1 (autoimmune diseases; hepatitis, autoimmune; disease cluster belonging to disease group immune (Genetic Association Database))
PMP22 (charcot-marie-tooth disease; hereditary sensory and motor neuropathy; disease cluster belonging to disease group neurological (Genetic Association Database))
CDKN2A (carcinoma, squamous cell; leukoplakia, oral; precancerous conditions; disease cluster belonging to disease group cancer (Genetic Association Database))
COMT (kidney failure, acute; shock; disease cluster belonging to disease group renal (Genetic Association Database))
APOE (cerebral hemorrhage; cerebral hemorrhages; dementia, vascular; disease cluster belonging to disease group cardiovascular (Genetic Association Database))
HNF1A (nephropathy in other diseases; diabetes; disease cluster belonging to disease group renal (Genetic Association Database))
PKLR (chronic hemolytic anemia; An chronic form of hemolytic anemia. (Human Phenotype Ontology, HP_0004870))
FCER1A, STAT6 (allergic diseases; disease cluster belonging to disease group immune (Genetic Association Database))
MEFV (mediterranean fever)
CYP2A6 (lower cyp2a6 activity; disease cluster belonging to disease group unknown (Genetic Association Database))
ACE (psoriasis; skin diseases, genetic; disease cluster belonging to disease group immune (Genetic Association Database))
CCR5, MBL2 (hiv infections; viremia; [x]human immunodeficiency virus disease; disease cluster belonging to disease group infection (Genetic Association Database))
CD40 (hodgkin disease; lymphoma, non-hodgkin; disease cluster belonging to disease group cancer (Genetic Association Database))
CTLA4 (diabetes, type 1 with aitd; disease cluster belonging to disease group immune (Genetic Association Database))
F2, F5, MTHFR (stroke, ischemic; cerebrovascular disease; thrombosis, arterial; disease cluster belonging to disease group cardiovascular (Genetic Association Database))
NOS3 (pulmonary function; nitric oxide; pseudomonas aeruginosa infection; disease cluster belonging to disease group cardiovascular (Genetic Association Database))
HLA-B, HLA-DQB1, HLA-DRB1 (cryptosporidiosis; recurrence; disease cluster belonging to disease group infection (Genetic Association Database))
CYP2C9, VKORC1 (hemorrhage; thromboembolism; thrombosis; disease cluster belonging to disease group cardiovascular (Genetic Association Database))
ADRB1, ADRB2, ADRB3 (heart rate, resting; disease cluster belonging to disease group cardiovascular (Genetic Association Database))
